# PMC4873527-204 2015 Article 1572.nxml--Down

Organism: Homo sapiens
Source: Enrichr library Rummagene signatures
Set type: gene sets mined from supplementary tables of open-access papers
Resource: https://rummagene.com/

Labelled down (9):
- ACER3 (alkaline ceramidase 3)
- AKR1D1 (aldo-keto reductase family 1 member D1)
- CYP8B1 (cytochrome P450 family 8 subfamily B member 1)
- DGKG (diacylglycerol kinase gamma)
- ENO3 (enolase 3)
- IL11 (interleukin 11)
- LSS (lanosterol synthase)
- PEMT (phosphatidylethanolamine N-methyltransferase)
- PNPLA3 (patatin like domain 3, 1-acylglycerol-3-phosphate O-acyltransferase)

Study: PMC4873527
